GO term: tRNA-specific adenosine deaminase activity
Species: Candida albicans SC5314
Database: Gene Ontology annotations
Description: Catalysis of the reaction: adenosine + H2O = inosine + NH4+, in a tRNA molecule.
Identifier: GO:0008251
Synonyms: tRNA-adenosine deaminase activity
Parent terms: is a adenosine deaminase activity; is a catalytic activity, acting on a tRNA
Child terms with annotated genes: tRNA-specific adenosine-37 deaminase activity (1); tRNA-specific adenosine-34 deaminase activity (2)
Aspect: molecular function
Evidence codes: IEA electronic annotation

Genes annotated directly (1):
- CAALFM_C700130WA (tRNA-specific adenosine deaminase): enables, IEA

Further genes annotated to more specific terms (2):
CAALFM_C108140WA CAALFM_C201510CA
